# ZNF99 (zinc finger protein 99)

Organism: Homo sapiens
Source: ChEA3 tissue library, prostate
Content: genes co-expressed with the factor in samples of this tissue

Co-expressed genes (300):
TBC1D27P, TASL, GPR12, HINT3, RP11-1217F2.9, KRT18P62, NPAS4, RP11-1094M14.7, PNRC2P1, RP11-473P24.2, MTND6P2, ZNF736P8Y, DUXA, CH507-42P11.1, EIF1AXP2, AC091493.1, RP11-385M4.3, RP11-1099M24.7, AC097533.1, AL590762.11, FSD2, KRT18P64, RPL21P12, NEK8, RP1-102E24.1,
RSL24D1P1, ANKK1, IL6STP1, SLC51B, RP11-302B13.5, ABC13-47656900H15.1, SPDYE22P, TUBBP2, AQP4, PRSS55, RPL7AP14, FTH1P21, SKIDA1, RHOQP2, SLC38A6, CD300LF, PAICSP4, RPL37P2, RETN, U91328.2, NOX4, CH17-125A10.1, CELP, TPMTP1, NPM1P14,
AC115617.2, FTLP3, MTND4LP30, RP11-266I3.1, RP11-638I8.1, SLC5A10, RP11-444E17.6, SERBP1P1, TBXA2R, SLC25A52, DAND5, FCGR2A, AC010522.1, CTC-441N14.4, RP11-20I23.3, RP5-875O13.7, LGALS2, AC037459.4, RP11-403B2.3, ERLN, SALL4P7, C10orf62, AC009065.1, RP11-157G21.2, CCDC62,
ELL2P1, C11orf21, IGHEP2, ANKRD30B, NDUFS7, CPA1, HLA-DOB, RPL3P7, RP11-34P1.1, RPL29P25, ZNF69, RGSL1, CHMP4BP1, HBZ, KY, NPM1P34, ITGB1BP2, MIGA1, MYO1A, CCNL1, AC007875.2, RHBDL3, RAD51L3-RFFL, RP11-524L6.2, ZNF620,
ABHD13, ZNF75BP, RP11-864N7.2, RPS6P20, AC009487.6, RP1-317E23.6, AC016712.1, KRT89P, RP11-249L21.4, CHRNB4, RIPK3, ASB18, CEP170P1, HES7, FCER2, LILRB2, GOLGA6L1, RP13-39P12.2, HSD11B1, CYP2D7, CYP2B6, PHKA1P1, RP11-570P14.1, RP11-345J4.3, NIFKP4,
TMEM107, RP11-231C18.3, RP11-805L22.2, CSKMT, SLC24A4, CTC1, IL10, SETDB2, BEND2, CNGB1, EXD1, ENSAP2, KCNJ14, C3orf62, NICN1, RP11-288C17.1, RPL7P9, RP11-514O12.4, RP11-402K9.1, IBA57, RP11-347C12.3, SERINC4, AC007969.5, ZAN, MED28P7,
CLEC4E, POU5F1, ARHGAP42P5, CCDC134, GPR37L1, ZNF225, MGAT4C, MEFV, ADAMTS7P4, RP11-562I5.1, PCDHB1, LGI1, ZNF492, EEF1A1P14, RBMX, DZANK1, ZNF486, RP11-235E17.2, SALL3, RERG, KDM2B, CTD-3092A11.1, TRO, EFCAB5, LAX1,
RENBP, IHO1, ENO1P4, ZNF554, TBX6, PRELID3A, GABPB2, RP11-701H24.9, RP11-791G16.2, OPA3, MRPS17P1, P2RX7, AC006449.1, AC006449.2, ENO1P1, NLRP12, NOP58, SLC16A10, CFAP97D1, LRRN4CL, FKBP1C, NANOG, RSPH1, ADGRD2, SCAND3,
SIRPB1, ZNF716, CDC5L, SLC22A11, MTMR7, AP000866.1, DNAJC24, MOV10L1, PSPN, LILRA2, ING5, ZNF681, UBE2V1P2, TMEM145, CTD-2192J16.24, ZNF563, RLIMP1, PDC, ZNF70, RSPH3, DCDC1, GCM1, PPP5D1P, CNR2, CATSPERG,
PCDHB11, CCDC150, UBE4B, RP11-617J18.1, CDH6, NOP56, GPR132, C5AR2, GYG2P1, CA5A, NPY6RP, TAF1D, ZNF20, BLTP3A, HCAR1, PPIL6, SNHG33, DUSP28, DYDC1, TMEM213, SPACA6, SPIRE2, RABGGTB, MILR1, FLT3LG,
RFTN2, CNDP1, LRRTM4, SIGLEC8, TCF23, ZNF382, CHRNA7, ZNF75A, TIPE3, ZNF713, CCR10, C16orf89, RP11-286N22.8, CFAP43, GNRHR2, MGAT3, SPINK9, RP11-44D5.1, RASA4B, SLC28A2, STMND1, SPATA46, AP3B2, TFDP2, SCN3B,
ADGRE2, ACVR2B, RP1L1, MOBP, KLF15, RP11-438J1.1, TMEM78, MR1, SHLD2P3, LRRC2, CCR4, GPR173, GPR85, UBAP2, CYP17A1, CPN2, ZNF853, ACKR2, ZNF788P, DNAH11, GOLGA6L17P, CSF2RA, MRC1, ARHGEF37, ZNF517
